Disease: hereditary elliptocytosis
Species: Danio rerio
Database: Alliance of Genome Resources disease annotations
Description: A hematopoietic system disease characterized by oval or elliptical red blood cells, slight or absent hemolysis with little or no anemia; splenomegaly is often present.
Identifier: DOID:2373
Synonyms: congenital elliptocytosis; hereditary elliptocytoses; hereditary ovalocytosis; ovalocytosis
Parent terms: is a congenital hemolytic anemia
Child terms with annotated genes: midface hypoplasia, hearing impairment, elliptocytosis, and nephrocalcinosis (1)
Evidence codes: IEA electronic annotation

Associated genes (5):
- epb41a (erythrocyte membrane protein band 4.1a): marker via orthology, IEA based on EPB41 (Hsa) | implicated via orthology, IEA based on EPB41 (Hsa), Epb41 (Mmu)
- epb41b (erythrocyte membrane protein band 4.1b): implicated via orthology, IEA based on EPB41 (Hsa), Epb41 (Mmu) | marker via orthology, IEA based on EPB41 (Hsa)
- slc4a1a (solute carrier family 4 member 1a (Diego blood group)): marker via orthology, IEA based on SLC4A1 (Hsa)
- slc4a1b (solute carrier family 4 member 1b (Diego blood group)): marker via orthology, IEA based on SLC4A1 (Hsa)
- sptb (spectrin, beta, erythrocytic): implicated via orthology, IEA based on SPTB (Hsa)

Further genes annotated to more specific terms (1):
ammecr1
